Organism: Mus musculus
Source: miEAA, GO Annotations indirect mature

microRNAs (67):
- mmu-miR-148b-3p
- mmu-miR-467b-5p
- mmu-miR-877-5p
- mmu-miR-465c-5p
- mmu-miR-129-5p
- mmu-miR-152-3p
- mmu-miR-3110-5p
- mmu-miR-129-2-3p
- mmu-miR-674-5p
- mmu-miR-343
- mmu-miR-19a-3p
- mmu-miR-466b-3p
- mmu-miR-465a-5p
- mmu-miR-3064-5p
- mmu-miR-7b-5p
- mmu-miR-216a-5p
- mmu-miR-148a-3p
- mmu-miR-466o-3p
- mmu-miR-466m-3p
- mmu-miR-615-5p
- mmu-miR-203-3p
- mmu-let-7e-5p
- mmu-miR-466p-3p
- mmu-miR-296-3p
- mmu-miR-466f-3p
- mmu-miR-450b-3p
- mmu-miR-712-5p
- mmu-miR-125b-5p
- mmu-miR-3085-3p
- mmu-miR-105
- mmu-miR-291a-3p
- mmu-miR-546
- mmu-miR-207
- mmu-miR-290a-5p
- mmu-miR-1938
- mmu-miR-294-3p
- mmu-miR-295-3p
- mmu-miR-1927
- mmu-miR-342-3p
- mmu-miR-1894-5p
- mmu-miR-129-1-3p
- mmu-miR-465b-5p
- mmu-miR-302d-3p
- mmu-miR-1933-3p
- mmu-miR-425-5p
- mmu-miR-3473c
- mmu-miR-433-3p
- mmu-miR-142a-3p
- mmu-miR-5125
- mmu-miR-29a-3p
- mmu-miR-7a-5p
- mmu-miR-302b-3p
- mmu-miR-212-3p
- mmu-miR-351-5p
- mmu-miR-27a-3p
- mmu-miR-302a-3p
- mmu-miR-182-5p
- mmu-miR-1896
- mmu-miR-466c-3p
- mmu-miR-1960
- mmu-miR-3097-5p
- mmu-miR-216b-5p
- mmu-miR-298-5p
- mmu-miR-149-5p
- mmu-miR-292a-5p
- mmu-miR-3473d
- mmu-miR-1b-5p

microRNA set: positive regulation of chemokine (C-X-C motif) ligand 2 production (GO:2000343)
